Organism: Homo sapiens
Source: Enrichr
Each entry lists genes read from a pathway figure of a published paper.

PMC3233666 F1: CXCR4, VHL, TRAF3, VCAM1, HIF1A, TLR4, RELB, ICAM1
PMC6304490 F2: AR, JUN, MMP1, FOS, WAS, TGFA, MMP1A
PMC7947908 F5: ATF2, JUN, CD4, APC, FOS
PMC3234318 F1: IL7, BMP2, IL27, HGF, CCL3, IL3
PMC3234330 F1: SMAD3, RHOA, SMAD2, SMAD4, CDC42
PMC3235041 F1: SULT1A1, CYP2C9, CYP2B6, CYP2D6, CYP1A2, CYP3A4, CYP2C19
PMC3235520 F1: MYD88, CD4, CXCR4, IRF3, TLR9, TLR7, PDC
PMC3236328 F1: CD40, HAP1, TAB3, TRAF3, TNF, TRAF2, TAB2, RELB
PMC3236456 F3: TLR2, CHIT1, RELA, IRF4, TRAF6, TRAF3
PMC4792590 F4: SMAD2, CASP9, APC, SMAD4, BAD, BAX, CASP3, MSH2
PMC3238182 F1: ZEB1, FOSL1, EGF, ZEB2, CDH1, TRPS1, GRB2, EGFR
PMC3241604 F7: MYD88, TRAF6, IRAK1, IRAK4, TLR4
PMC3574928 F1: PAICS, ATIC, GARS1, PPAT, ASL, GART
PMC5578810 F2a: PCNA, CLK2, REV1, ATR, ATRIP
PMC3116873 F1: CRKL, SRC, CRK, BRAF, GRB2
PMC3242363 F5: SRC, LCK, STAT1, STAT3, JAK1, JAK2
PMC4576950 F2: NOTCH1, CDK8, SPEN, HEY1, FURIN, HES1, HES5
PMC3242749 F4: HTRA2, BCL2, BAX, BID, ATF4
PMC3243079 F2: SRC, JUN, MMP2, FOS, MMP9
PMC6278486 F3: NANP, PIGQ, NAGK, NANS, GALE, OGT, GNE, GPI
PMC3243339 F8: RELA, BIRC5, NFKB1, RELB, NFKB2
PMC3244200 F4: EGF, JUN, SHH, CDH1, FOS, EGFR
PMC3446651 F2: C6, MAVS, TBK1, TRAF6, IRF3
PMC3245719 F1: GPX1, AUH, PI3, BAX, PTEN, NRF1, MCAT, SIRT1
PMC3245760 F2: SMAD3, SMAD2, SMAD4, BMP1, MMP2
PMC6857099 F4: SMAD3, BRD4, SMAD2, SMAD4, SMAD7, CCN2
PMC3246677 F2: IRF1, MAVS, IRF3, IRF7, TLR4, TLR3
PMC3246786 F2: CYLD, CD40, TRAF3, TRAF2, TAB2, RELB
PMC3247754 F3: TPK1, PDE12, TSTD1, NRG1, OTP
PMC3247990 F8: YY1, TBK1, IRF3, IRF7, RELB, TLR3
PMC3248149 F3: RHEB, RPS6, GAS2, PTEN, TSC2, TSC1, EIF4E, MDM2
PMC3248170 F1: NRAS, PDGFRB, HRAS, BRAF, KRAS, ARAF, IGF1R
PMC3248179 F2: RHEB, PTEN, TSC2, MTOR, PDK2
PMC6593971 F3: NPR1, BIN2, EBF1, EBF2, BAK1
PMC3248218 F3: NUAK2, RHEB, TSC2, TSC1, MTOR
PMC3248879 F4: EGR1, CEBPB, FTO, EGR2, BDNF, FOS
PMC7058704 F2: ATG3, NBR1, GAPDH-PS15, GAPDH, ATG13
PMC3249608 F2: BAD, BAX, PTEN, RAC1, PDK1, MTOR, PDK2
PMC4842340 F2: PHB1, OPA1, STAR, BCL2, BAX
PMC3250173 F7: MYD88, MAL, IRF3, TIRAP, TLR4, TLR3

Collection: PFOCR Pathways 2023
